# PMC5189935-pmed.1002201.s013.xlsx-HR-HER2- Amplification-19P13 12 ERBB2

Organism: Homo sapiens
Source: Enrichr library Rummagene kinases
Set type: gene sets mined from supplementary tables of open-access papers
Resource: https://rummagene.com/

Genes (69):
ADGRE2, ADGRE5, ADGRL1, AKAP8, ASF1B, BEST2, BRD4, BRME1, CACNA1A, CALR, CASP14, CC2D1A, DAND5, DCAF15, DDX39A, DHPS, DNAJB1, DNASE2, EPHX3, FARSA, FBXW9, GADD45GIP1, GCDH, GET3, GIPC1,
HACL2, HOOK2, IER2, IL27RA, JUNB, KLF1, LYL1, MAN2B1, MAST1, MRI1, NACC1, NANOS3, NDUFB7, NFIX, NOTCH3, OR1I1, OR7A10, OR7A17, OR7A2P, OR7C1, OR7C2, PALM3, PKN1, PODNL1, PRDX2,
PRKACA, PTGER1, RAD23A, RFX1, RLN3, RNASEH2A, RTBDN, SAMD1, SLC1A6, SYCE2, SYDE1, TECR, TNPO2, TRIR, TRMT1, WDR83, WDR83OS, YJU2B, ZSWIM4

Study: PMC5189935
